microRNA: hsa-miR-3691-5p
Species: Homo sapiens
Database: DIANA-TarBase v9

Targets supported by HITS-CLIP (69):
- ACAP2 (ArfGAP with coiled-coil, ankyrin repeat and PH domains 2)
- ALG10B (ALG10 alpha-1,2-glucosyltransferase B)
- ATN1 (atrophin 1)
- BMI1 (BMI1 proto-oncogene, polycomb ring finger)
- BPTF (bromodomain PHD finger transcription factor)
- CEMIP2 (cell migration inducing hyaluronidase 2)
- CNOT11 (CCR4-NOT transcription complex subunit 11)
- COMMD3-BMI1 (COMMD3-BMI1 readthrough)
- COX6A1 (cytochrome c oxidase subunit 6A1)
- CPS1 (carbamoyl-phosphate synthase 1)
- CTTNBP2NL (CTTNBP2 N-terminal like)
- DHX32 (DEAH-box helicase 32 (putative))
- DNM1L (dynamin 1L)
- DROSHA (drosha ribonuclease III)
- GAB1 (GRB2 associated binding protein 1)
- GATAD2B (GATA zinc finger domain containing 2B)
- GGNBP2 (gametogenetin binding protein 2)
- GNAS (GNAS complex locus)
- GOLPH3 (golgi phosphoprotein 3)
- HBP1 (HMG-box transcription factor 1)
- HELLS (helicase, lymphoid specific)
- HMGCS1 (3-hydroxy-3-methylglutaryl-CoA synthase 1)
- IGF1R (insulin like growth factor 1 receptor)
- IQGAP1 (IQ motif containing GTPase activating protein 1)
- ITPRID2 (ITPR interacting domain containing 2)
- KARS1 (lysyl-tRNA synthetase 1)
- KDM6A (lysine demethylase 6A)
- KDM6B (lysine demethylase 6B)
- KIF13A (kinesin family member 13A)
- KLHL23 (kelch like family member 23)
- LBR (lamin B receptor)
- LMBR1 (limb development membrane protein 1)
- MAST4 (microtubule associated serine/threonine kinase family member 4)
- MITF (melanocyte inducing transcription factor)
- MRPS16 (mitochondrial ribosomal protein S16)
- MT-ND5 (mitochondrially encoded NADH dehydrogenase 5)
- NCKAP1 (NCK associated protein 1)
- NYAP2 (neuronal tyrosine-phosphorylated phosphoinositide-3-kinase adaptor 2)
- ORC2 (origin recognition complex subunit 2)
- PACSIN2 (protein kinase C and casein kinase substrate in neurons 2)
- PIGQ (phosphatidylinositol glycan anchor biosynthesis class Q)
- PMPCB (peptidase, mitochondrial processing subunit beta)
- POLE (DNA polymerase epsilon, catalytic subunit)
- PPP1R10 (protein phosphatase 1 regulatory subunit 10)
- RAB2A (RAB2A, member RAS oncogene family)
- RAB5A (RAB5A, member RAS oncogene family)
- RABEPK (Rab9 effector protein with kelch motifs)
- RANBP2 (RAN binding protein 2)
- RBPMS (RNA binding protein, mRNA processing factor)
- RDH10 (retinol dehydrogenase 10)
- RHOB (ras homolog family member B)
- RICTOR (RPTOR independent companion of MTOR complex 2)
- RPL35 (ribosomal protein L35)
- SETD1B (SET domain containing 1B, histone lysine methyltransferase)
- SLC12A4 (solute carrier family 12 member 4)
- SLC35F6 (solute carrier family 35 member F6)
- SLC49A4 (solute carrier family 49 member 4)
- SLK (STE20 like kinase)
- SQLE (squalene epoxidase)
- TET3 (tet methylcytosine dioxygenase 3)
- TFAP2A (transcription factor AP-2 alpha)
- TGFBR3 (transforming growth factor beta receptor 3)
- TMEM185A (transmembrane protein 185A)
- TOP2A (DNA topoisomerase II alpha)
- TOR1AIP1 (torsin 1A interacting protein 1)
- USP22 (ubiquitin specific peptidase 22)
- UTP20 (UTP20 small subunit processome component)
- WAPL (WAPL cohesin release factor)
- ZNF185 (zinc finger protein 185 with LIM domain)

Targets supported by HITS-CLIP, PAR-CLIP (21):
- ARPP19 (cAMP regulated phosphoprotein 19)
- ATXN1L (ataxin 1 like)
- DYRK1A (dual specificity tyrosine phosphorylation regulated kinase 1A)
- FAM222B (family with sequence similarity 222 member B)
- FASN (fatty acid synthase)
- GLCCI1 (glucocorticoid induced 1)
- HIPK3 (homeodomain interacting protein kinase 3)
- IPO5 (importin 5)
- KAT6B (lysine acetyltransferase 6B)
- LPP (LIM domain containing preferred translocation partner in lipoma)
- MAP1B (microtubule associated protein 1B)
- MBNL1 (muscleblind like splicing regulator 1)
- PCBP2 (poly(rC) binding protein 2)
- PHIP (PHIP subunit of CUL4-Ring ligase complex)
- RO60 (Ro60, Y RNA binding protein)
- SCYL1 (SCY1 like pseudokinase 1)
- SLC36A4 (solute carrier family 36 member 4)
- TSC22D3 (TSC22 domain family member 3)
- TUBA1B (tubulin alpha 1b)
- UBE2D3 (ubiquitin conjugating enzyme E2 D3)
- YME1L1 (YME1 like 1 ATPase)

Targets supported by PAR-CLIP (601):
IPO13, MED21, JUND, ANKRA2, PAPOLA, ATXN7-1, SARAF, CREB1, AHCY, RNF139, BRINP3, LYSMD3, WSB2, CBX3, TENM2, ERI3, ZDHHC5, UBE2G1, ZNF510, CARMIL1, AGO2, ADRM1, FEM1C, LTA4H, DHCR24,
DGCR2, MAPK6, POMGNT1, MARCHF7, SIPA1L1, MAP4, NOL4L, CASP7, DCAF15, GAPDH, DNAJA1, LMNB1, ABI1, ATF6, KBTBD4, FAM193A, MTA3, ITSN2, RC3H2, BIRC6, ZNF574, RIPK1, PABPC3, NRBP1, PPTC7,
ZNF33A, VPS35, CDC42SE2, BRD2, RAB5IF, TRIM26, SYMPK, TMEM192, PTPN2, TUBA1C, CPSF7, XPO7, GDI2, G3BP2, TFRC, RNF38, DLG5, ADNP, TRAM2, ZNF460, ZBTB20, CAND1, JMY, DMXL2, FOXJ3,
PREX1, HDGF, OXR1, NFIB, WIPF1, ZNF354A, FOXP1, TOB2, USP15, KDELR1, MTF2, ZNF121, RUSF1, SCD, SEC24A, ARSH, EPC1, FOCAD, UBE2D1, BCLAF1, DHX36, SCRN1, MXD1, TAOK3, SLC30A1,
SNU13, ATP5F1C, USP37, ARPC2, ATF2, H3C10, SPPL3, S1PR1, CPNE8, CCT2, SAT2, SPG11, PPP1R12A, ITM2A, PRKCD, CELF1, FLCN, FYN, PRRC1, MGA, SET, PIK3CB, RCOR1, HIST1H3B, USP42,
HIVEP2, ATP2A2, ZNF655, HYCC2, LEPROT, SMAD7, DDHD2, ZNF146, SFPQ, UBE2Z, KLF12, UGDH, KSR1, ZDHHC20, STAM2, SEC23B, AGFG1, ASH1L, BDP1, KCNQ5, STRN4, IST1, MBOAT1, TXNDC11, NRN1,
CPOX, CHD9, MYO9B, SIX4, AGO3, CWC22, ALG2, ARID1A, AMMECR1L, FLII, TANK, BAZ2A, PRRC2C, PPP1CC, CANT1, PALS2, FRS2, RABGAP1, MAGI2, AHCYL2, TAF15, ANKRD33B, ATAD1, ORC5, EP300,
SNW1, EZR, MTPN, TOR1AIP2, ATXN10, SF1, EPB41L4A, VRK3, LATS1, SLC7A7, PRR12, PUM2, CHI3L2, CAMK2D, STT3B, MOB3C, H3C1, CIT, SLC1A5, GTF2F1, ZNF253, ANKRD12, WDR82, DHX15, COPG2,
LCOR, TMEM39B, TACC2, GSPT1, TMEM184C, AGTPBP1, MIER3, NBN, UBB, SERBP1, RFX7, HSP90B1, ELK3, POLH, PTGES3, ZNF280C, WAC, PCNX1, DCP2, MAP3K5, TP63, SLAMF7, RPL39, RRM1, TAPBP,
GCC2, TOX, FRY, RPS15, TNRC6B, LTV1, BTLA, HAT1, TRAP1, NFKBIZ, SLC45A4, PTP4A2, RNF24, ISOC1, CCND2, ACTR10, ARID1B, HNRNPM, HP1BP3, ATP6V1B2, YTHDC1, METTL5, C1orf52, MAPDA, WDR26,
TRAK2, KPNA2, ZBED6, MAPK1, SH2B3, MED13, ALAS1, AL590132.1, KIF5B, GPRIN3, CPEB2, DCAF8, DPP8, ALAD, PLAG1, PIGC, TUBA1A, ZNF148, PARG, SF3B1, PI4KB, PRC1, ZYG11B, CDC50A, GNB4,
EPB41, KDM2A, ETS1, KDM5B, BZW1, SPATS2L, HNRNPA0, TPGS2, RAB11A, TAX1BP1, PANK3, MRPS33, PLPP3, RORA, CHD4, ENSG00000282988, FBXO38, LXN, TARDBP, AUTS2, GDI1, POLR2F, STAU1, MED23, PSMC4,
GNB1, TRIM22, TAB2, CNOT1, UBXN4, VPS13C, ANKRD50, TSLIG3A, SGPP1, PAM, NUDCD1, ARF4, BCL2L1, ID3, LRCH3, DAZAP2, CEP350, CSNK2A1, ZBTB38, RERE, SLCO4C1, ITCH, ATG9A, SLC25A39, KDM3A,
PHAF1, ZNF800, NFATC2, PACRGL, METAP1D, CWC27, TJP2, OTUD6B, ZNF780A, CELF2, BRD10, INO80D, SCAF11, CSNK2A2, QTRT2, PCDH15, TP53, ZFC3H1, NKRF, VHL, POLR2J2, CDKL5, PROSER1, MAPK3, CTNNB1,
ZFAND5, GTF3C2, PCDH10, DYNLL1, RPLP0, PRDM2, ANKRD40, ARFGEF1, LRP11, MIF, KLF10, RTCA, NFKB1, NFATC3, ZNF543, KCMF1, PEX13, CTNNA1, SLC25A11, BBS7, BCORL1, ZMYM2, STYX, HMCES, ANAPC16,
UBE2R2, TRPS1, CNOT6, ASCC3, TOPBP1, APOO, ADIPOR1, PSME3, ANLN, ZNF664, UTRN, TRIP6, APOBEC3B, H3C14, POLR2D, BCAT1, MMD, STK36, EMP3, KPNA3, TTC39C, RPA1, SLC35E2B, ATF7IP, UTP4,
ZNF525, ZBTB37, POGZ, EIF3A, SON, SMG1, ARF3, RBL1, MTG2, UBR4, SLC7A1, MCL1, FAM168A, BLTP3B, LDB1, EGLN1, RBBP5, TMEM259, ANKRD17, TCF12, TBC1D15, SPATS2, STX16, UBE2D2, FNBP4,
KMT2E, TARS1, PPP4C, FAHD1, SNRNP200, SEC24D, RAD23B, PRR14L, CLPTM1, CRK, DNAH2, CDK8, PAN2, ZNF292, H3C11, HSPH1, ZNF43, SUGT1, SLC25A46, NCK2, SEC62, GPR137B, RGS1, ATXN7L3B, MPLKIP,
GNA13, MSH6, HSF5, NELFCD, ADAM22, TMEM156, TATDN3, IER3IP1, FARP2, FXR2, MED15, RBM25, GINM1, WDR33, MAML2, AHR, UBE2S, STARD9, LYRM4, MYOF, LATS2, AKAP8L, TYW2, SOCS4, TNFAIP3,
DUSP16, ITSN1, FDFT1, RPL10, NDST1, NPTN, H2BC10, BACH1, TMED2, CALCOCO2, ZNF766, MIGA1, POU2F1, RNF10, SLC39A6, ALG8, NDRG3, MYG1, STAT5B, MAT2B, ERH, ACIN1, SF3B5, ARMC1, CGGBP1,
CCNF, CSDE1, PIGM, USF3, NDUFAB1, HIGD2A, ARMH3, APOBEC3G, SRRM2, EIF4G1, GSTK1, NIPBL, NFAT5, REV3L, ELOA, CNOT8, ZNF518A, ZFAND3, VAPB, CALM3, ORMDL3, DNAJA3, HNRNPR, SERP1, RNF168,
PHLPP2, TMEM138, ZNF92, PCBP1, ARHGEF6, TRIP12, LOC112694756, PRPF8, RBM12, NREP, CCNT2, WRN, HERPUD1, REEP3, GOLGA4, UBE2H, ACTR1A, NINJ1, DNAJB6, ATXN1, KDM5C, BBX, BAZ1B, CSNK1D, SKIC2,
SCRIB, RBM23, PA2G4, KDELR2, SLC36A1, UBN2, CDK12, BUB3, SLC25A23, ZBTB7A, UBC, KAT6A, ZNF805, RCHY1, ZMYM3, CLDND1, FBXL3, GNPDA1, SLC30A9, MAP2K4, REST, MCM2, PRDM4, DDX31, ADRB1,
STARD4, RHEBL1, AASDHPPT, PIGF, RAP2C, FAM120A, TMEM123, EID2, PHC3, WNK1, YWHAG, XRN1, NUP188, GPR174, H3C15, HEG1, ENSG00000250644, CAPZA1, CPNE3, CNOT2, FBXO7, DNAJA2, RAB5B, KMT2C, FLVCR1,
STAT1
